GO0001780 neutrophil homeostasis
Mus musculus, miEAA, miRWalk GO mature

microRNAs (2):
mmu-miR-301b-3p mmu-miR-340-5p
